MP_ABNORMAL_COMMON_MYELOID_PROGENITOR_CELL_MORPHOLOGY
Mus musculus, MSigDB 2026.2.Mm, Mammalian Phenotype Ontology

any structural anomaly of the hematopoietic stem cells that are capable of forming any of the myeloid lineage cells (erythrocytes, granulocytes, thrombocytes, monocytes, and mast cells) but not cells of the lymphoid lineage

Exact source: MP:0006410

Members (102):
Adar, Adora3, Ang, Ank1, Arid3a, Arid4a, Asxl1, Atf4, Brca2, Bub1b, Cbfa2t3, Ccr2, Cd34, Cdh5, Cebpa, Cebpe, Crbn, Crebbp, Csf3r, Ctsg, Cxcl12, Ddrgk1, Dhfr, Dkc1, Ep400,
Ercc1, Etv6, Fancc, Fgf2, Flt3, Flt3l, Gata1, Gata2, Gfus, Gimap5, Hip1, Hmgb3, Hoxa9, Ifnb1, Ifng, Ikzf1, Il2rb, Il31ra, Il3ra, Il6st, Jak2, Jam3, Kat6a, Kitl, Kmt2a,
Kmt2e, Kras, Ldha, Lif, Lmo2, Lrfn2, Ly6a, Mecom, Meis1, Mpl, Msi2, Mxd1, Myb, Myc, Nckap1l, Npm1, Oprm1, Osmr, Pbx1, Pclaf, Pdia6, Pklr, Plcd1, Ptpn11, Raf1,
Rapgef2, Rassf2, Rbl1, Rbm15, Rps27l, Runx1, Sac3d1, Slc20a1, Slx4, Sod1, Sos1, Spi1, Stat1, Sting1, Tal1, Tcim, Tet2, Tle4, Tnfrsf11a, Tnfrsf9, Trib1, Trp53, Tyk2, Vhl, Zfand2b,
Zfp639, Zfpm1
